# PD230214

Organism: Homo sapiens
Source: Probes & Drugs

Targets (5):
- AMPC: biochemical pActivity 5.9
- FFP: biochemical pActivity 4.35
- KMT2A (lysine methyltransferase 2A): biochemical pActivity 4.75
- MEN1 (menin 1): biochemical pActivity 4.75
- POLB (DNA polymerase beta): biochemical pActivity 4.15
